Compound: LY233053
Species: Homo sapiens
Database: DGIdb

Targets (4):
- GRIN2D (glutamate ionotropic receptor NMDA type subunit 2D): inhibitor; GuideToPharmacology
- GRIN2B (glutamate ionotropic receptor NMDA type subunit 2B): inhibitor; GuideToPharmacology
- GRIN2C (glutamate ionotropic receptor NMDA type subunit 2C): inhibitor; GuideToPharmacology
- GRIN2A (glutamate ionotropic receptor NMDA type subunit 2A): inhibitor; GuideToPharmacology
